sinoatrial node
Danio rerio, ZFIN single-gene phenotypes, by affected structure or process

Portion of tissue containing  3 and 30 cells  in dorsal right quadrant of atrium that initiate heart beat.

Identifier: ZFA:0005069
Parent terms: is a anatomical entity; is a portion of tissue; part of atrium; part of cardiac conduction system
Aspect: zebrafish anatomy

Genes whose perturbation gives this phenotype (5):
- mbz: (decreased functionality) mbz<s466/s466> ZDB-PUB-080519-1
- rnf2 (ring finger protein 2): (cardiac muscle cell decreased amount) rnf2<ihb806/ihb806> (AB) ZDB-PUB-211116-10
- myh6 (myosin, heavy chain 6, cardiac muscle, alpha): (decreased functionality) twu34Tg + MO1-myh6 ZDB-PUB-150227-8
- tnnt2a (troponin T type 2a (cardiac)): (increased area) f2Tg; sqet33mi28Et + MO1-tnnt2a ZDB-PUB-160907-5; (increased distribution) f2Tg; sqet33mi59BEt + MO1-tnnt2a ZDB-PUB-160907-5; (increased area) f2Tg; sqet33mi59BEt + MO1-tnnt2a ZDB-PUB-160907-5; 1 more
- npas4l (neuronal PAS domain protein 4 like): (increased distribution) npas4l<s5/s5>; sqet33mi59BEt ZDB-PUB-160907-5; (increased area) npas4l<s5/s5>; sqet33mi28Et ZDB-PUB-160907-5; (increased area) npas4l<s5/s5>; sqet33mi59BEt ZDB-PUB-160907-5; 1 more
